# MAPK7 (mitogen-activated protein kinase 7)

Organism: Homo sapiens
Source: KEA3, Cheng.KSIN library
Content: kinase-substrate interactions compiled by Cheng and colleagues

Substrates (18):
CDK9, DLG1, ETS1, FOS, GTF3C3, MAPK8, MDM4, MEF2A, MEF2C, PDS5A, PML, PRKACA, RAP1A, RIPK3, SARS1, SGK1, TRIM28, TRIP10
